mitochondrial respiratory chain complex assembly (GO:0033108)
Saccharomyces cerevisiae, YeastEnrichr library GO Biological Process 2018

Set type: genes annotated to a Gene Ontology biological process

Genes (39):
COX17 PET100 CMC1 TIM21 PET191 COX23 SHY1 FMP32 MZM1 QCR9 COX16 COX19 CBP3 CBP6 MDM35 COA4 SDH8 COA3 COA2 RCF2 COA6 SDH5 BCS1 SDH7 FMP25
QCR7 PET117 SDH6 COA1 SOM1 CBP4 RCF1 CMC2 COX12 TCM62 COX20 COX14 IMP2 IMP1
